Organism: Homo sapiens
Source: Alliance of Genome Resources disease annotations
Evidence codes: IEA electronic annotation

Associated genes (3):
- ATP5MC1 (ATP synthase membrane subunit c locus 1): implicated via orthology, IEA based on ATPsynC (Dme)
- ATP5MC2 (ATP synthase membrane subunit c locus 2): implicated via orthology, IEA based on ATPsynC (Dme)
- ATP5MC3 (ATP synthase membrane subunit c locus 3): implicated via orthology, IEA based on ATPsynC (Dme)

Further genes annotated to more specific terms (8):
- ATP5F1D (ATP synthase F1 subunit delta)
- TMEM70 (transmembrane protein 70)
- ATP5F1A (ATP synthase F1 subunit alpha)
- ATP5F1EP2 (ATP synthase F1 subunit epsilon pseudogene 2)
- ATPAF2
- ATP5F1E (ATP synthase F1 subunit epsilon)
- ATP5PO (ATP synthase peripheral stalk subunit OSCP)
- ATP5MK (ATP synthase membrane subunit k)

Disease: mitochondrial complex V (ATP synthase) deficiency
A mitochondrial metabolism disease characterized by impaired function of one or more of the proteins making up the mitochondrial proton-transporting ATP synthase complex.
Identifier: DOID:0111143
Parent terms: is a mitochondrial metabolism disease
Child terms with annotated genes: mitochondrial complex V (ATP synthase) deficiency nuclear type 1 (1); mitochondrial complex V (ATP synthase) deficiency nuclear type 2 (1); mitochondrial complex V (ATP synthase) deficiency nuclear type 3 (2); mitochondrial complex V (ATP synthase) deficiency nuclear type 4 (1); mitochondrial complex V (ATP synthase) deficiency nuclear type 5 (1); mitochondrial complex V (ATP synthase) deficiency nuclear type 7 (1); mitochondrial complex V (ATP synthase) deficiency nuclear type 6 (1)
